# P-body

Organism: Danio rerio
Source: Gene Ontology annotations
Aspect: cellular component
Evidence codes: IBA biological aspect of ancestor; IDA direct assay; IEA electronic annotation; ISS sequence or structural similarity

A focus in the cytoplasm where mRNAs may become inactivated by decapping or some other mechanism. Protein and RNA localized to these foci are involved in mRNA degradation, nonsense-mediated mRNA decay (NMD), translational repression, and RNA-mediated gene silencing.

Genes annotated directly (3):
- cnot1 (CCR4-NOT transcription complex, subunit 1): is active in, IBA | located in, ISS
- ybx1 (Y box binding protein 1): located in, IDA PMID:30135188; IEA
- patl1 (PAT1 homolog 1, processing body mRNA decay factor): is active in, IBA | located in, ISS; IEA

Genes annotated directly: located in, ISS; IEA (8):
- igf2bp1 (insulin like growth factor 2 mRNA binding protein 1)
- igf2bp3 (insulin like growth factor 2 mRNA binding protein 3)
- lin28ab (lin-28 RNA binding posttranscriptional regulator Ab)
- mov10b.1 (Mov10 RNA helicase b, tandem duplicate 1)
- mov10b.2 (Mov10 RNA helicase b, tandem duplicate 2)
- pnrc2 (proline-rich nuclear receptor coactivator 2)
- shfl (shiftless antiviral inhibitor of ribosomal frameshifting)
- ythdf2 (YTH N6-methyladenosine RNA binding protein F2)

Genes annotated directly: is active in, IBA | located in, IEA (8):
ddx6 pan2 dis3l2 cnot3a edc3 edc4 ddx61 cnot9

Genes annotated directly: located in, IEA (16):
- ago1 (argonaute RISC component 1)
- ago2 (argonaute RISC catalytic component 2)
- ago3a (argonaute RISC catalytic component 3a)
- ago3b (argonaute RISC catalytic component 3b)
- btbd2b (BTB domain containing 2b)
- csde1 (cold shock domain containing E1, RNA-binding)
- eif4e2 (eukaryotic translation initiation factor 4E family member 2)
- eif4e2rs1 (eukaryotic translation initiation factor 4E family member 2 related sequence 1)
- lin28aa (lin-28 RNA binding posttranscriptional regulator Aa)
- mov10a (Mov10 RNA helicase a)
- pan3 (poly(A) specific ribonuclease subunit PAN3)
- pum1 (pumilio RNA-binding family member 1)
- rc3h1b (ring finger and CCCH-type domains 1b)
- rc3h2 (ring finger and CCCH-type domains 2)
- trim71 (tripartite motif containing 71, E3 ubiquitin protein ligase)
- upf1 (UPF1 RNA helicase and ATPase)

Genes annotated directly: is active in, IBA (12):
ajuba, cnot2, cnot7, dcps, lsm14aa, lsm14ab, lsm3, lsm6, patl2, samd4a, tnrc6c1, wtip

Identifier: GO:0000932
Synonyms: cytoplasmic mRNA processing body; P body
Parent terms: is a cytoplasmic ribonucleoprotein granule
